# DICLOFENAC SODIUM

Organism: Homo sapiens
Source: DGIdb

Targets (31):
- ANPEP (alanyl aminopeptidase, membrane): NCI
- CYP2C9 (cytochrome P450 family 2 subfamily C member 9): DTC, PharmGKB
- TNFRSF11A (TNF receptor superfamily member 11a): PharmGKB
- MPO (myeloperoxidase): NCI
- PTGS1 (prostaglandin-endoperoxide synthase 1): inhibitor; ChEMBL, GuideToPharmacology, TEND, TdgClinicalTrial
- PRL (prolactin): NCI
- ALB (albumin): DTC
- DDIT3 (DNA damage inducible transcript 3): NCI
- UGT1A6 (UDP glucuronosyltransferase family 1 member A6): NCI
- TRPM3 (transient receptor potential cation channel subfamily M member 3): blocker; GuideToPharmacology
- PLCG1 (phospholipase C gamma 1): PharmGKB
- CYP3A4 (cytochrome P450 family 3 subfamily A member 4): DTC
- CCL17 (C-C motif chemokine ligand 17): NCI
- ABCC2 (ATP binding cassette subfamily C member 2): PharmGKB
- TARDBP (TAR DNA binding protein): DTC
- PPARG (peroxisome proliferator activated receptor gamma): inhibitor; GuideToPharmacology, PharmGKB
- CYP1A2 (cytochrome P450 family 1 subfamily A member 2): DTC
- COX8A (cytochrome c oxidase subunit 8A): TTD
- ASIC3 (acid sensing ion channel subunit 3): blocker; GuideToPharmacology
- UGT1A10 (UDP glucuronosyltransferase family 1 member A10): NCI
- CYP2D6 (cytochrome P450 family 2 subfamily D member 6 (gene/pseudogene)): DTC
- CYP2J2 (cytochrome P450 family 2 subfamily J member 2): PharmGKB
- UGT2B7 (UDP glucuronosyltransferase family 2 member B7): PharmGKB
- GGT1 (gamma-glutamyltransferase 1): NCI
- HIF1A (hypoxia inducible factor 1 subunit alpha): DTC
- CYP2C19 (cytochrome P450 family 2 subfamily C member 19): DTC
- PTGS2 (prostaglandin-endoperoxide synthase 2): inhibitor; ChEMBL, GuideToPharmacology, PharmGKB, TEND, TdgClinicalTrial
- SLC22A7 (solute carrier family 22 member 7): PharmGKB
- UGT2B17 (UDP glucuronosyltransferase family 2 member B17): PharmGKB
- GDF15 (growth differentiation factor 15): NCI
- PLA2G4A (phospholipase A2 group IVA): PharmGKB
